PPARA (peroxisome proliferator activated receptor alpha)
Homo sapiens, ChEA3 tissue library, urinary

Content: genes co-expressed with the factor in samples of this tissue

Co-expressed genes (300):
GPM6A GON4L BTBD9 SRSF6 CD47 PLCE1 RP11-325O24.5 NDUFV3 OXA1L PSG2 ZNF26 ZMAT1 ECHDC2 EMX2 BCAM DDN SLC2A11 CLIC5 MPHOSPH8 KCNC3 CTDSPL BBS1 SPOCK2 TMEM178A NEBL
NPHS2 HDAC6 NPHS1 ASPA TGFBR3 KBTBD11 TCF21 RP11-213G2.5 GTF2IRD2B PALS1 HOXD9 SOCS5P2 CCDC198 CLCN5 ANKRD12 MAGI2 FGFR2 TRIB2 SNX29 IFT88 CBX3P7 RP4-569D19.5 NRIP2 PTGR3 RIMBP2
THSD7A AP000347.2 HIF3A TMEM106A SMTNL2 ENOSF1 ANK3 ZNF44 LRRC19 TFDP2 CLMN MYO15B ARSD GNL2P1 TRPM3 FAXDC2 CGNL1 ACAD10 DPP6 HIP1R PALM DNASE1 CR392000.1 VAMP2 SYNPO
CRB2 WDR72 MTATP6P27 NPNT PCMTD2 OR2A15P CPAMD8 SCIN GRIK2 TTC39B WT1 ZNF83 FRMD1 IQCN AMT BKGD SLC27A1 ZFP3 RERE DNAH10OS LRRIQ1 TMEM52B FARP1 COL4A3 GPR155
ANKS4B GOLGA2P5 SUOX TRIM56 KIF3B ZSCAN18 PTPRO ABCD4 SPATA13 VAV3 MST1 TSPOAP1 ARHGAP24 SPEF2 INSR ARNT2 CDKN1C EPHX2 DNALI1 TFCP2L1 MAFB ZNF135 TBC1D1 RNF152 NAPEPLD
PNISR ZNF844 HOOK2 SEMA3B PDZD2 CNKSR3 ALDH6A1 PLA2R1 PGPEP1 ACADSB TRIM44 CALCOCO1 WBP2NL ACSS3 ACACB COL4A4 DACH1 ACP3 SH3YL1 ZNF618 AKAP9 CUX1 TMEM220 PRSS50 POU5F1P6
SECISBP2L WASH2P GPRC5B SFXN2 TMEM213 MTURN PPP1R13B THNSL2 NPAS3 GPRASP1 ARHGEF3 COQ4 DPY19L2 HOXB3 RP11-407N8.4 SETBP1 DYNC2I1 MCF2L CTC-575C13.3 RASA4 WDR13 HMGN1P15 PARD3B DRC3 DOC2B
ABAT PLXNB1 MTMR10 ZNF827 RP11-366M4.14 ESRRG PTPN3 ZNF542P RSRP1 DCAF5 N4BP2L1 CDK10 CTDSP1 OGG1 RSF1 CRY2 ENTPD5 MIA2 PBLD ZNF302 ARID4A RP11-579O24.1 CCDC40 FRMD4A TMT1A
IYD PLA2G4F PLEKHA5 HIPK2 BDH2 CA10 NOVA1 MFAP1P1 TMEM72 UGT3A1 ENDOV PILRB EMCN LHFPL3 NR2F2 DGLUCY RBM6 CLDN19 LHX1 SHANK2 RNF150 RP11-129O7.2 STX7 RGN BNIP3P18
DMAC2L RP11-124L9.2 CSPP1 MTHFR SLC22A17 RP11-248J23.5 ADD3 HOXD3 DNAJC16 ARHGAP28 DNAAF9 KLHL3 CUBN KLC4 CFAP43 CTC-563A5.4 KCNJ16 KLHDC2 ACSM3 MME LUC7L3 PAX2 ATRX SELENOP EGFL8
ZNF84 TYRO3 NEDD4L ITM2B ST3GAL6 KANSL1L OR9N1P EXD3 BRD10 CLDN10 SH2B1 BCL2 DACH2 CC2D2A LGR4 CA12 RP11-744K17.3 MSI2 ZBTB44 ELFN1 GHR LMBRD1 NINL RP11-848G14.5 DBT
ZKSCAN1 POU3F3 ZNF439 SAMD5 IFT140 UPF3A LMX1B CXCL12 ABCC6 HYDIN CTD-2194M22.1 TMEM150C NFASC RAB11FIP3 PCCA PTH1R SLC22A5 BBS2 RBM47 RP11-129I12.3 KL SIK2 IQGAP2 GLYATL1 CYCSP28
